Organism: Homo sapiens
Source: Harmonizome dataset TISSUES Text-mining Tissue Protein Expression Evidence Scores
Set type: tissue
Association: protein-tissue associations from automated text-mining of biomedical literature
Measurement: association by text-mining

Genes (236):
MYBPC1, CS, INS, DNAH8, DMD, ATIC, CACNA1S, MSTN, ACHE, FBXO32, TBC1D1, ATP2A1, ZFPM1, MYL12A, MYOD1, PYGB, PYGL, PYGM, TRIM63, QDPR, IGF1, BAG2, RYR1, MYOG, UCP3,
TBC1D4, PFKM, SLC16A4, CASQ1, PRKAB1, AKT1, SLC16A3, HK1, ACACB, PVALB, TTN, MSH4, BCHE, RPAIN, INSR, MYH6, MDH2, CKM, MDH1, CAPN3, MYH13, CASQ2, BAG1, SYPL2, NR3C1,
IRS1, LIPG, LRRC41, ATP2A2, MYL1, CTSB, CAPN2, SGCA, CA3, DPP7, UTRN, TPM2, SLC16A1, ENO3, NIPSNAP2, LEP, PKLR, MYH1, LCA10, SLN, FOXO1, MYLK2, PPARG, SOD2, PKM,
TCF15, MYF6, PPARGC1A, RPS6KB1, MB, RBPJ, CNTF, DAG1, TPM1, UBE2H, FKBP1A, NOS1, RDH11, MYH4, PRKAB2, MYL2, SRL, JMJD6, MLYCD, CAT, NEB, ACOT2, RPS6, LDHA, HADH,
CTRL, RYR3, XIRP2, POMC, FAS, SGCG, UBE2E2, ALPG, ALPL, ALPP, DNM2, CALCA, SIRT1, XIRP1, HSPA1A, TUFM, LDHB, DES, CTSS, PKNOX1, LDHC, MYRF, NOS3, CAV3, CHAT,
MYEF2, PNMA2, CKB, TNNT2, AR, NTF4, CSRP3, MYH2, LIPE, FOXO3, MYL3, SKI, GPX5, PNPLA2, KCTD15, GPX4, LPL, F2, GPX1, MTOR, ACTC1, GNPDA2, MEF2D, TNF, G6PD,
CYP4F22, IL6, MYF5, HYLS1, PGAM2, MCAT, GCOM1, BAG5, GLB1, MYH8, TMEM18, DOK7, HK2, GLUL, THTPA, REG3G, KCNJ11, TFAM, IRS2, VEGFA, YIPF1, C9, A4GALT, MYLK, COX4I1,
CAST, AMBP, RUVBL2, PAX7, NAT10, EIF4EBP1, AKT2, HSPA4, MTCH2, TEAD1, PRELP, PLA2G1B, PRRC2A, CTSH, DVL1, EEF2, IAPP, CDC16, LEPR, MYL9, PLXNA2, CRAT, CRYAB, SH2B1, AP1M2,
PFKL, NEBL, CHRDL2, C1QA, AP2M1, CSN1S1, TPP2, PPP3CA, ATP1A2, GABARAPL1, NFAT5, MUSK, CHAD, GAST, PGC, MAS1, UST, AQP4, DBI, JUN, WTIP, CTSD, NOB1, KNG1, MCM8,
SCN4A, NSD2, MMP2, ITGA7, SLC2A4, BNIP3, LAMA2, GAPDH, PLN, TKT, ACTB

Gene set: extensor digitorum longus
A pennate muscle on the lateral part of the front of the leg that extends the four small toes and dorsally flexes and pronates. (BRENDA Tissue and Enzyme Source Ontology, BTO_0000436)
